Organism: Homo sapiens
Source: Probes & Drugs

Targets (19):
- AMPC: covalent; biochemical pActivity 6.1
- BLA: inhibitor; covalent; biochemical pActivity 7.53; drug target
- BLA(BEL1): biochemical pActivity 7.0
- BLAC: inhibitor; covalent
- BLACTX-M-53: biochemical pActivity 8.0
- BLAGES-13: biochemical pActivity 7.0
- BLAGIL-1: biochemical pActivity 8.05
- BLASCO-1: biochemical pActivity 7.16
- BLASHV-55: biochemical pActivity 7.7
- BLASHV-72: biochemical pActivity 5.76
- BLATEM-125: biochemical pActivity 5.07
- BLAUOE-1: covalent; biochemical pActivity 8.05
- BLAZ: inhibitor; biochemical pActivity 7.1
- CCND1 (cyclin D1): biochemical pActivity 7.07
- IRZ65_19440: biochemical pActivity 7.44
- KPC-2: biochemical pActivity 4.97
- OXA-1: biochemical pActivity 5.5
- OXA-63: biochemical pActivity 5.7
- TLA-1: inhibitor; covalent

Compound: CLAVULANIC ACID
